Gene list: Ichthyosis follicularis atrichia photophobia syndrome
Species: Homo sapiens
Database: Enrichr library Rare Diseases AutoRIF Gene Lists
Set type: genes associated with a disease
Resource: https://amp.pharm.mssm.edu/geneshot/

Genes (11):
- NTS (neurotensin)
- SPINK5 (serine peptidase inhibitor Kazal type 5)
- MBTPS1 (membrane bound transcription factor peptidase, site 1)
- ERCC2 (ERCC excision repair 2, TFIIH core complex helicase subunit)
- MBTPS2 (membrane bound transcription factor peptidase, site 2)
- CLDN1 (claudin 1)
- ST14 (ST14 transmembrane serine protease matriptase)
- MPLKIP (M-phase specific PLK1 interacting protein)
- ERCC3 (ERCC excision repair 3, TFIIH core complex helicase subunit)
- GTF2H5 (general transcription factor IIH subunit 5)
- TRPV3 (transient receptor potential cation channel subfamily V member 3)
